Organism: Homo sapiens
Source: Gene Ontology annotations
Aspect: biological process
Evidence codes: IBA biological aspect of ancestor; IDA direct assay; IEA electronic annotation; IMP mutant phenotype; ISS sequence or structural similarity; TAS traceable author statement

Genes annotated directly (21):
- EFR3A (EFR3 homolog A): involved in, TAS PMID:23229899
- EFR3B (EFR3 homolog B): involved in, IDA PMID:23229899
- HYCC1 (hyccin PI4KA lipid kinase complex subunit 1): involved in, IDA PMID:26571211; IBA
- IP6K1 (inositol hexakisphosphate kinase 1): involved in, IDA PMID:10574768; IBA
- IP6K2 (inositol hexakisphosphate kinase 2): involved in, IDA PMID:10574768; IBA
- ITPKA (inositol-trisphosphate 3-kinase A): involved in, IDA PMID:12747803; IDA PMID:1847047; IBA; IEA
- ITPKB (inositol-trisphosphate 3-kinase B): involved in, IDA PMID:12747803; IBA; IEA
- ITPKC (inositol-trisphosphate 3-kinase C): involved in, IDA PMID:11085927; IDA PMID:12747803; IBA; IEA
- PI4K2A (phosphatidylinositol 4-kinase type 2 alpha): involved in, IDA PMID:11923287; IDA PMID:12324459; IDA PMID:25168678; IBA
- PI4K2B (phosphatidylinositol 4-kinase type 2 beta): involved in, IDA PMID:11923287; IDA PMID:12324459; IBA
- PI4KA (phosphatidylinositol 4-kinase alpha): involved in, IDA PMID:23229899; IEA; ISS; IBA
- PI4KB (phosphatidylinositol 4-kinase beta): involved in, IDA PMID:37460527; IEA; IBA
- PIK3C3 (phosphatidylinositol 3-kinase catalytic subunit type 3): involved in, IDA PMID:7628435; IEA
- PIK3CA (phosphatidylinositol-4,5-bisphosphate 3-kinase catalytic subunit alpha): involved in, IEA; ISS
- PIK3CB (phosphatidylinositol-4,5-bisphosphate 3-kinase catalytic subunit beta): involved in, IDA PMID:12502714; IEA
- PIK3CG (phosphatidylinositol-4,5-bisphosphate 3-kinase catalytic subunit gamma): involved in, IDA PMID:12502714; IEA
- PIK3R1 (phosphoinositide-3-kinase regulatory subunit 1): involved in, ISS
- PIP5K1A (phosphatidylinositol-4-phosphate 5-kinase type 1 alpha): involved in, IDA PMID:21477596; IDA PMID:22942276; IBA
- SMG1 (SMG1 nonsense mediated mRNA decay associated PI3K related kinase): involved in, IDA PMID:11331269
- TMEM150A (transmembrane protein 150A): involved in, IMP PMID:25608530
- TTC7B (tetratricopeptide repeat domain 7B): involved in, IDA PMID:23229899; IDA PMID:26571211; IBA

Genes annotated directly: involved in, IBA (10):
- TTC7A (tetratricopeptide repeat domain 7A)
- PIP5K1C (phosphatidylinositol-4-phosphate 5-kinase type 1 gamma)
- PIP4K2B (phosphatidylinositol-5-phosphate 4-kinase type 2 beta)
- PIP5KL1 (phosphatidylinositol-4-phosphate 5-kinase like 1)
- PIP4K2C (phosphatidylinositol-5-phosphate 4-kinase type 2 gamma)
- IP6K3 (inositol hexakisphosphate kinase 3)
- PIPSL (PIP5K1A and PSMD4 like (pseudogene))
- HYCC2 (hyccin PI4KA lipid kinase complex subunit 2)
- PIP4K2A (phosphatidylinositol-5-phosphate 4-kinase type 2 alpha)
- PIP5K1B (phosphatidylinositol-4-phosphate 5-kinase type 1 beta)

Genes annotated directly: involved in, IEA (7):
IMPA1 IMPA2 PI4KAP2 PIK3C2A PIK3C2B PIK3C2G PIK3CD

Further genes annotated to more specific terms (17):
- OCRL (OCRL inositol polyphosphate-5-phosphatase)
- SYNJ2 (synaptojanin 2)
- INPP4A (inositol polyphosphate-4-phosphatase type I A)
- PIK3R3 (phosphoinositide-3-kinase regulatory subunit 3)
- PITPNM2 (phosphatidylinositol transfer protein membrane associated 2)
- SYNJ1 (synaptojanin 1)
- ATM (ATM serine/threonine kinase)
- PIK3R4 (phosphoinositide-3-kinase regulatory subunit 4)
- PIKFYVE (phosphoinositide kinase, FYVE-type zinc finger containing)
- PITPNC1 (phosphatidylinositol transfer protein cytoplasmic 1)
- ATG14 (autophagy related 14)
- INPP4B (inositol polyphosphate-4-phosphatase type II B)
- PTPRQ (protein tyrosine phosphatase receptor type Q)
- BECN1 (beclin 1)
- FIG4 (FIG4 phosphoinositide 5-phosphatase)
- INPP5E (inositol polyphosphate-5-phosphatase E)
- UVRAG (UV radiation resistance associated)

GO term: phosphatidylinositol phosphate biosynthetic process
The chemical reactions and pathways resulting in the formation of phosphatidylinositol phosphate.
Identifier: GO:0046854
Synonyms: phosphatidylinositol phosphate biosynthesis; PIP biosynthesis; PtdInsP biosynthesis
Parent terms: is a glycerophospholipid biosynthetic process
Child terms with annotated genes: phosphatidylinositol-3-phosphate biosynthetic process (23); 1-phosphatidyl-1D-myo-inositol 4,5-bisphosphate biosynthetic process (5)
